hereditary spastic paraplegia 17
Homo sapiens, Rat Genome Database disease ontology annotations

A hereditary spastic paraplegia that has material basis in mutation in the BSCL2 gene on chromosome 11q12.

Identifier: DOID:0110770
Synonyms: autosomal dominant spastic paraplegia 17; autosomal dominant spastic paraplegia type 17; Silver spastic paraplegia syndrome; Silver syndrome; spastic paraplegia 17; spastic paraplegia-amyotrophy of hands and feet
Parent terms: is a autosomal dominant disease; is a hereditary spastic paraplegia
Evidence codes: EXP inferred from experiment; IAGP association of genotype and phenotype

Genes annotated directly (1):
- BSCL2 (BSCL2 lipid droplet biogenesis associated, seipin): EXP from CTD; IAGP from OMIM
